# KLHDC4

Organism: Homo sapiens
Source: miEAA, miRTarBase mature

microRNAs (7):
hsa-miR-1-3p, hsa-miR-335-5p, hsa-miR-505-3p, hsa-miR-5699-5p, hsa-miR-6794-3p, hsa-miR-6837-3p, hsa-miR-874-5p
